Gene set: motility
Species: Homo sapiens
Database: Harmonizome dataset GeneRIF Biological Term Annotations
Set type: biological term
Association: gene-biological term associations from literature-supported statements describing functions of genes
Measurement: association by literature curation

Genes (765):
FAAH, NTF3, HSP90AA1, PLXNB3, FUBP1, MUC4, LOXL2, ANXA2, PRKCA, ITGB4, PRM2, TNF, SPAG16, GRB2, HMGA1, CLDN1, MMP1, CXCR1, THBS1, DEFB114, PTK6, UTS2R, PFN2, CTNNBIP1, ANO1,
ELAVL1, PLAU, CDH4, TLR2, FOXO3, FBLN1, ARID3B, GCSAM, IL1B, MARCKS, PTPRZ1, CTNND1, PTK7, FERMT3, MIF, RADIL, SOCS3, VEGFA, KRAS, LEP, XIAP, PABPN1, PPARG, SEMG1, ACTR3,
POSTN, TGM2, TGFB1, CFLAR, PIM1, PROM1, AKAP4, SET, MAPK12, AGER, F2R, NOS2, MAPK1, HOXA4, NAPA, WASF1, CTNNB1, S1PR2, FOXO1, MSN, CHST1, ASAP3, MET, SEMA4D, PECAM1,
ACTG1, PAX8, AKT1, CRISP2, DOCK1, ARF6, JMY, MMP9, GRHL2, NES, SGPL1, HFE, DKK3, RECK, ARHGAP12, CCN2, TNS3, CXCR2, APOD, BAIAP2L1, MIR124-2, PIK3R1, PRKD1, SERPINE1, RHOA,
CD40, PGF, EGFR, HEPACAM, RAB8A, OXT, RNASET2, CDH1, TUBA3C, HTT, IGSF8, PTPN1, ASPH, CDCP1, PON2, SMAD3, PTPN21, CNMD, ST3GAL5, RHOJ, GRK2, CASP3, CDC37, DNAJA3, MMP3,
RPS6KB1, RLN1, ADAM9, CRH, FGF2, SLC3A2, CD81, S100A6, ARHGAP22, ADAM17, SNAP29, PKP1, EGFL7, ADORA1, AMOTL1, SLC39A6, FLNA, ACTN4, CCR2, PIK3C2B, PTTG1, ARHGEF15, NEK3, CLIP1, CUX1,
SLC39A10, LAMC2, S100A4, SNCG, IRAG1, SNCA, PPFIA1, FSCN1, FGFR1OP2, MDM2, SP1, CALD1, CLDN11, ABL2, ITGAV, ERBB2, F13A1, CXCL8, TMSB10, RANBP9, CD99, PAQR7, DIAPH1, CADM1, GIT1,
OLIG1, ENG, DEFA1, BMI1, PRKCB, RAP1A, YBX1, NFKB2, SEMA3E, CA2, CSPG4, PVR, GNAT3, OSTF1, ASAP1, CSF2, ITGA5, HSPB2, MIR200A, MAP4K4, CCN1, IGF2BP1, PAEP, NF2, ITGA4,
RICTOR, ZBTB7A, S1PR1, MIR221, GIT2, FSHR, ABL1, LCP1, FPR1, MIR584, BCL2, RHOB, YWHAZ, HSPA5, MIR124-3, MSLN, CCND1, SEMG2, TACR2, MIR92B, CCDC88A, BMP7, SLC9A1, EPPIN, SEMA5A,
TAMALIN, CPNE3, CLIC1, RAPGEF2, MTHFR, STARD13, RHOT1, RTN4R, TSPAN1, FRMD5, JAK2, WNT3A, PIK3R2, SCNN1D, ZP4, CDH5, CDKN1B, LZTS1, ICOS, LAMA3, ITPR1, PDGFA, RAB5A, CLDN5, CSF3,
ACVR1, ICAM2, BDNF, IL6ST, PCLAF, CAV1, HMGB1, COL4A1, ITGB3, MMP14, MME, DLL4, PPM1A, CASP8, LTB4R2, TBXA2R, IL33R, SERPINA1, PTGS2, MPHOSPH8, SRD5A2, RAB5C, APP, RPS6KA1, ITGA9,
SLURP1, SHB, CLDN7, RASSF5, FXYD5, CAPN1, ETV5, LUM, PIK3CA, PTPRU, CDH3, RBMY1A1, IGFBP5, GHRL, EIF6, HIPK2, MIR34B, SKI, APOB, CDK4, CXCL14, SFRP1, HAS1, GSK3B, CATSPER1,
SYNPO, PAFAH1B1, SPAG1, PDPN, MIR124-1, PRKCD, CYP19A1, TNS1, HPN, MIR375, CD44, TUBA1A, TNFSF12, MGAT5B, RAC1, LGALS1, AHR, EGF, TSPAN2, F2RL1, WASF3, SCRIB, TF, TCF7L2, PXN,
MYD88, ACVRL1, CXCR4, GJA1, NFE2L2, MCM2, EIF4EBP1, CCDC125, HES6, MAPK7, DLC1, CDH2, PREX1, RDX, TNFSF11, SMAD5, ARHGEF28, TNFRSF12A, STMN1, MYH9, CCK, ILK, USP26, PAK1, PFN1,
EPHA2, DUSP22, CNR2, YY1, CCN6, PON1, CREBBP, TRIP6, DGKZ, AMOT, MEN1, ACTB, F11R, PTPRA, MUC13, SDC4, VDAC2, SCNN1A, GRP, SH2B1, GNPTG, GAB1, TGFBR1, BRAF, ITGA2,
ING4, ELP3, SIM2, CFTR, WAS, ITGA3, IRF8, CRKL, IGF1R, ACKR3, CGB3, PTPN12, ITGA6, IKBKG, NF1, PTK2, RRAS2, CLEC10A, TARDBP, SMAD2, NOX5, AREG, CCR9, ATP2C1, LPAR3,
CHRNA5, HDAC6, IL17A, BMP2, ITGB6, YES1, IL5, CATSPER2, HNRNPK, FDCSP, CSNK2A1, L1CAM, NCAM1, GEMIN5, MMP13, ALCAM, MIR125B1, POC1B, FOSL1, RIOK3, PEX14, NME3, PAK6, PPP4C, PSMB9,
HDAC4, ITGB5, MAPK14, CD151, PTPN23, SEMA3F, MIR222, EZR, SELE, NCKIPSD, PDGFRB, FUS, GAB2, KCNH2, DEK, CCNA2, FBLN5, CORO1B, CPT1A, EZH2, IFNG, PDGFB, NFKB1, NME1, CAMK4,
KRT7, TMPRSS6, CNN1, MUC1, ESR1, IL1A, CREB1, KCNN3, RPTOR, RAB11FIP3, NFATC2, AXL, SEMA3D, SKAP1, GHSR, PTPN11, PTP4A3, ITGB1, RAF1, CCL2, GRB7, TEKT2, YAP1, SRC, ROPN1,
RND3, SERPINB5, RAB27A, NTRK3, LIMS1, ACTN1, MAPK8, CRK, HGF, EPHA1, PRKG1, ARHGDIA, ZP2, EFNA1, CDC42BPA, NFATC4, CCKBR, PPM1F, DBN1, MAPK13, PEBP1, SMAD1, CD24, HLA-B, PRM1,
TRPV1, HLA-G, HIBADH, MIIP, MIR21, ORAI1, EFNA2, PLAC1, PARK7, RNF5, CYTH2, AMFR, JMJD6, TWIST1, RAP1GAP, ADCYAP1, HSPB1, BCAR3, FNBP1L, NEO1, KATNA1, LAMB3, CDKN1C, TNNI3, CLU,
HRH1, HIF1A, PHACTR3, ACTA1, IL6, AR, DNM2, RHOC, CCN4, S100A14, SPP1, ANPEP, HAS2, FEZ1, LCK, SNX27, WASL, TGFBR3, GCG, JUP, HMMR, NOTCH1, SMAD4, MIR493, IRS2,
SIRT2, AGO1, LASP1, PAX3, FZD4, TERT, FBLIM1, SNAI2, MIR204, HBEGF, VIM, S1PR3, STIM1, SYK, IPCEF1, MIR1-1, ICAM1, RPS6KA3, PRMT6, TP63, TNNT2, ELMO1, SLIT2, TIAM1, LRP1,
EFEMP1, LATS2, LDHA, PHB1, ADM, ALDH1L1, TACR1, JUN, ZYX, MIA3, CFL1, TAX1BP3, IGF1, CDK14, MX1, PTPN4, AQP3, MAGED1, MIR145, DIAPH3, DAZL, TFPI, ANXA8, PLCG1, IGF2BP2,
MIR31, CCR7, KIF21A, ACHE, HOTAIR, GPI, UGDH, CYTIP, SVIL, CSK, WNT1, PRKCE, DOK1, MST1R, BAIAP2, PPP1R13L, AFAP1L1, CALM1, MIR200C, SNAI1, FLT4, ERBB3, ERBIN, MAPK3, SUMO1,
NR1H4, PCDH10, FGF19, MIR125B2, NDEL1, STAT3, ESR2, ROCK2, PAK4, NOTCH3, FGFR4, SLK, BCAR1, VASP, ANGPTL1, DDR1, PARVA, LCN2, EPHA3, PRNP, AFAP1L2, AGO2, MCAM, RELA, KHSRP,
CHDH, CLDN4, PTK2B, JAG1, ESRP1, ITGB2, NR1I2, CEP135, TRAK1, BAX, KIF11, TLR4, DNAAF4, TAGLN2, RHOT2, DPP4, ACTR2, FAS, MMP2, FGD4, DLX4, BIRC7, WNT5A, ECSCR, NANOG,
CALR, ESRP2, RAPGEF3, IQGAP1, PTPRJ, BRCA1, CD82, SPINT1, ROCK1, AKAP12, SPARC, CTCF, FZD9, COL17A1, SPHK1, NEU3, DYNLRB1, PLXNB1, PDPK1, ARHGEF7, TNFRSF1A, VDR, ISG15, PLD2, FLT3,
TM4SF1, NRG1, IER2, MTOR, PIP4K2B, FN1, TPM1, SNRPN, TGM4, HMOX1, IGFBP2, ADORA2A, LPAR1, CXCL12, ABI3, MAPK8IP1, FLII, DDX53, LGALS3, BIN2, FABP7, CEMIP, KIF5A, PTEN, SLC26A5,
IGFBP3, CTTN, NCK1, PIK3CG, NEXN, CTLA4, BCAN, MIR96, NAMPT, STK10, KISS1, NREP, TP53, CD9, AKT2, CNR1, MIR421, P2RY14, MIR25, SDC1, TNFRSF1B, HTRA1, TRIM8, LIMA1, FERMT1,
ARTN, GSN, CDC42, ZP3, NCK2, GAL, PEA15, PLAUR, TNS4, TCP11, TNS2, ENPP2, ITGAM, CFAP221, CKAP5
